Gene set: srsf9
Organism: Homo sapiens
Source: Harmonizome dataset GeneRIF Biological Term Annotations
Set type: biological term
Association: gene-biological term associations from literature-supported statements describing functions of genes
Measurement: association by literature curation
serine/arginine-rich splicing factor 9. The protein encoded by this gene is a member of the serine/arginine (SR)-rich family of pre-mRNA splicing factors, which constitute part of the spliceosome. Each of these factors contains an RNA recognition motif (RRM) for binding RNA and an RS domain for binding other proteins. The RS domain is rich in serine and arginine residues and facilitates interaction between different SR splicing factors. In addition to being critical for mRNA splicing, the SR proteins have also been shown to be involved in mRNA export from the nucleus and in translation. Two pseudogenes, one on chromosome 15 and the other on chromosome 21, have been found for this gene. [provided by RefSeq, Sep 2010] (NCBI Entrez Gene Database, 8683)

Genes (3):
- MIR1-1 (microRNA 1-1)
- SRSF1 (serine and arginine rich splicing factor 1)
- SRSF9 (serine and arginine rich splicing factor 9)
